positive regulation of immune response to tumor cell
Rattus norvegicus, Gene Ontology annotations

Any process that activates or increases the frequency, rate, or extent of an immune response to tumor cell.

Identifier: GO:0002839
Synonyms: positive regulation of immune response to tumour cell; up regulation of immune response to tumor cell; up-regulation of immune response to tumor cell; upregulation of immune response to tumor cell
Parent terms: is a positive regulation of response to tumor cell; is a regulation of immune response to tumor cell; is a positive regulation of immune response
Regulates: positively regulates immune response to tumor cell
Child terms with annotated genes: positive regulation of T cell mediated immune response to tumor cell (11); positive regulation of natural killer cell mediated immune response to tumor cell (11)
Aspect: biological process
Evidence codes: IBA biological aspect of ancestor; IDA direct assay; ISO sequence orthology; ISS sequence or structural similarity

Genes annotated directly (4):
- Hrg (histidine-rich glycoprotein): involved in, ISS; IBA; ISO
- Cd40lg (CD40 ligand): involved in, IDA PMID:19016771
- Gsdme (gasdermin E): involved in, ISO
- Hrgl1 (histidine-rich glycoprotein like 1): involved in, ISS; IBA; ISO

Further genes annotated to more specific terms (22):
Klhl22, Hspa1a, Raet1ll1, Cd160, LOC120098769, Il12a, Pvr, Hspa1b, Ywhag, Slc22a13, Hspd1, Fbxo38, Crtam, Klrk1, Raet1d, Il12b, Prkaa1, Cd24, Mr1, Nectin2, Cd226, RT1-Db1
